Set: siglec5
Species: Homo sapiens
Database: Harmonizome dataset GeneRIF Biological Term Annotations
Description: sialic acid binding Ig-like lectin 5. This gene encodes a member of the sialic acid-binding immunoglobulin-like lectin (Siglec) family. These cell surface lectins are characterized by structural motifs in the immunoglobulin (Ig)-like domains and sialic acid recognition sites in the first Ig V set domain. The encoded protein is a member of the CD33-related subset of Siglecs and inhibits the activation of several cell types including monocytes, macrophages and neutrophils. Binding of group B Streptococcus (GBS) to the encoded protein plays a role in GBS immune evasion. [provided by RefSeq, Feb 2012] (NCBI Entrez Gene Database, 8778)
Set type: biological term
Association: gene-biological term associations from literature-supported statements describing functions of genes
Measurement: association by literature curation

Genes (4):
- CLEC7A (C-type lectin domain containing 7A)
- ORM1 (orosomucoid 1)
- SIGLEC14 (sialic acid binding Ig like lectin 14)
- SIGLEC5 (sialic acid binding Ig like lectin 5)
